Organism: Homo sapiens
Source: Harmonizome dataset TISSUES Text-mining Tissue Protein Expression Evidence Scores
Set type: tissue
Association: protein-tissue associations from automated text-mining of biomedical literature
Measurement: association by text-mining

Genes (265):
APOE, TMPRSS13, ACP3, MR1, CLPB, POLR3GL, PKD2L1, GPI, ZMPSTE24, DRG1, DNAH8, CD4, KLF11, HAMP, SERPINH1, LAP3, RBKS, GMPR2, ABCF3, ATP13A1, IL4, ANXA5, NELFCD, TRIM9, SRM,
DPM1, RPS12, AP1B1, IL4I1, LONP1, FDFT1, MGAT4C, MARCKSL1, ENTPD2, ARL1, ODC1, NPTN, DHFR, EMP2, LMLN, KRT39, SYT5, VEPH1, DECR1, ADSL, PGD, DENND2B, TNF, ACO2, ZMIZ1,
GGACT, TUB, GLB1, RBM25, ABCA3, GSX1, UQCRFS1, TSPO, NOS2, MOCS2, HSP90AA1, MRC2, MCM10, MARCKS, LAMP1, EEA1, PTPRD, PTPN12, IL10, ALB, NGLY1, PGAM2, CAT, CR1, AMD1,
GNPDA1, CPB2, PGAM1, PPA1, NT5E, CD40, COQ9, NDUFAB1, PIAS2, BPGM, GNPAT, G6PD, SYT11, UFM1, PCBP4, TLR2, STIP1, SIRPA, PCDHGA10, MBL2, ARHGEF11, UPRT, IDH2, GALP, PTPN11,
PEAR1, EFS, SRI, COQ7, MAPK4, ADK, GAPDH, RAB5B, GRIP1, SQLE, GPT2, LPO, SIRT2, DNAH9, ARL3, DNASE2B, IL2, RACK1, UMPS, CSN1S1, EIF4G1, DYNC2H1, LPIN3, TOP1, GSR,
HMGA1, CTSB, MVK, SLC35G5, MAF1, CTSL, FTL, ITGA2, ZBTB25, FTH1, RNASEH1, RAC2, GDA, CKAP4, ME2, MYO1B, TYMS, KLHL21, MGAM, MAT1A, B4GALT6, PABPC1, DDX24, VPS4A, ME1,
CD86, ARSD, GPT, KTN1, MBOAT2, TGFB1, AKR1A1, CCL4, WDR20, AKAP13, TUBGCP4, ENDOG, GTF3C1, ME3, NUDC, SLC29A3, ARSL, CCL3, PRDX6, TLR4, LRRC25, CUL2, SPTA1, AVIL, ZFR,
PC, ABCG4, AKTIP, ENTPD8, NUTF2, ZNF79, MCM4, BDKRB2, SART1, CSNK2B, CDK1, BBOX1, ENGASE, DDX19B, TAP1, TFRC, SCG3, AHCY, PTMS, ZNF347, RNASET2, SPAG7, COLEC12, DEAF1, LEMD3,
LGALS13, RPL5, PRSS1, FN1, PDXK, PPID, DNAH14, DNAH12, LTF, ABCA2, ENTPD3, HSPD1, ZNF224, LGALS7, ACP1, H1-0, CSF2, VPS72, APOL1, CXCL10, PHLDA1, HMGCR, EZR, AMT, APRT,
TKT, F2, CD209, GSX2, GLDC, DNAH5, SHC4, G6PC1, SHD, AK2, FCER2, SOCS2, ZC3H12D, IFNA1, RPIA, PDP1, PYGB, PMP2, PYGL, IARS1, PYGM, TNFRSF4, PTS, ECM1, GNMT,
MMP11, CALM3, CALM2, CALM1, ITGAM, CBS, GLUD2, ANTXR1, OAZ1, RHOQ, HRK, CTBP2, MRC1, FBP1, METTL13

Gene list: promastigote
Any of the bodies representing the morphological leptomonad stage in the life cycle of certain trypanosomatid protozoa resembling the typical adult form of members of the genus Leptomonas, in which the elongate or pear-shaped cell has a central nucleus and at the anterior end a kinetoplast and a basal body from which arises a single long, slender flagellum. (BRENDA Tissue and Enzyme Source Ontology, BTO_0001124)
